Transcription factor: ETV3L (ETS variant transcription factor 3 like)
Species: Homo sapiens
Database: ChEA3 tissue library, upper GI
Content: genes co-expressed with the factor in samples of this tissue

Co-expressed genes (300):
RP11-332G1.1, RP11-112L18.1, BRIX1P1, OR4K15, RP11-691F15.1, RP11-600G3.1, EXOGP1, RP11-97C18.1, RP11-296L20.1, RAB28P4, CFTRP1, DEFB121, RP11-186O14.7, DUTP4, RP11-314N2.2, CTD-2336H13.1, KRTAP10-10, SPATA31B1P, RP11-613F22.7, NBPF21P, OR13C1P, RP11-24P24.1, SLC25A1P2, RP11-1037D22.1, OR51G2,
RP11-98L5.5, MTCO2P15, OR11H3P, RP13-359K18.1, RP11-805L22.1, RP11-539E17.3, OR1S2, RP11-169L17.5, RP11-507F16.1, CTC-756D1.1, RP1-66C13.1, OR9I2P, RP11-548K12.5, APOOP1, OR8I2, AC000362.1, RP11-813B8.2, CFL1P6, AC006499.3, EIF4A1P12, RP5-884M20.4, RP11-1137G4.4, C5orf47, GRAMD4P8, RPL12P49,
RP11-1042B17.4, HMGB3P30, AC138649.1, RP1-125I3.4, RP11-462B18.3, RP13-34L8.7, SNX33P1, MTND4P2, KRTAP13-6P, FUT5, POU5F1P7, CYCTP, C1DP5, RP11-505O17.1, RP11-336F14.1, HNRNPCL2, OPN4, RP11-281B1.2, CTD-2323K18.2, IGHV3-29, FAM231C, RP11-626I20.2, OR13C2, CTD-2345H1.1, VN2R17P,
RP11-861E21.3, OR4C11, ATP5PBP2, RP11-564A8.8, OR7E97P, FMR1NB, S100A12, LRIT2, RP11-796L2.1, WASF5P, SPATA31E1, MAGEC3, DUXAP3, RP11-134L4.2, RP11-451H23.2, RP11-568J23.7, COX5BP1, RP11-432M8.2, OR4A46P, RPS20P31, OR4V1P, VN1R38P, NPHS2, RP11-753C18.8, BCL9P1,
MTCO3P23, BNIP3P18, RP11-588D3.1, AK6P2, KRT18P9, AC009502.1, RP3-477O4.5, KRTAP10-6, RP11-513D4.1, RPS6P8, RP11-630D6.1, GCSHP1, RP11-267N12.2, AKR1B1P6, OR51J1, SEPTIN14P24, ZNF355P, TBATA, IGKV1D-17, RP11-46H11.2, RP11-432M8.5, ACNATP, AC005336.5, CICP18, IGHVIII-20-2,
OR10C1, RP11-568G20.2, FAM166AP7, RPL7AP2, MTND4P29, MROH5, RP11-16O13.1, AKR1D1P1, RP11-578C11.2, CTD-2552B11.3, OR4F21, PRAMEF15, RP1-81D8.6, MTND2P24, RP11-1113C11.2, RP11-655G22.2, FCF1P3, RP11-235P11.1, RP11-571I18.2, CTD-2555K7.1, RP11-439M15.1, RP11-157B13.1, RP11-157B13.14, RP11-333A23.2, GPRC6A,
ANKRD20A10P, AC018638.1, KATNBL1P4, BRWD1P1, LL0XNC01-220B11.1, WFDC9, RP13-52K8.1, RP11-52I18.1, BRWD1P3, RP11-69M1.1, CTD-2517O10.5, USP17L21, THAP12P2, CSF2RBP1, RP13-526J3.1, ODF4, COX6B1P1, RP11-1K3.1, NLRP4, PSKH2, ATP5MC1P5, RP11-216M21.8, CTC-575C13.3, OR5AL2P, RP11-45D17.1,
MTCO1P48, CTD-2119L1.1, CTD-2313J17.3, RP11-166J22.1, HLA-DPA2, MS4A18, KRT8P27, SPMIP10, AC008074.5, RPL23AP62, RP11-375N15.1, NMNAT1P5, RXFP2, ADIG, REXO1L3P, RP5-1158E12.2, RP4-680D5.4, LAPTM4BP1, OR56A1, PRSS59P, DMP1, OR2AS1P, RP11-626I20.1, RP11-812E19.9, RP11-147I11.1,
AC068287.1, RP1-276J11.2, OR12D1, LACTBL1, EEF1DP6, MTND6P20, CH17-118O6.4, RP11-478C6.5, AC073135.4, AC114783.1, USP17L13, AC005105.2, RP11-831F12.4, AC004866.3, AL031601.4, DEFB130A, RP11-1236K1.1, HMGB1P22, RP5-1068H6.1, HIGD1AP5, OR7E111P, MMP26, CALR3, BSNDP4, AC127383.1,
PKP4P1, RP4-800O15.3, RP11-68D16.1, ICE2P2, BSNDP3, RP1-92C4.1, RP1-85D24.3, RBPJP6, CTA-444M12.3, RP11-432M8.6, HTR3C, RP11-344N17.12, RP11-617O8.1, CST9LP1, OR5AN1, MTHFD2P3, RP11-460N20.7, RP11-169K19.1, LL22NC03-22A12.12, SMCP, RP11-542E6.3, RPL31P59, POTEB2, AC009161.1, MTCO3P17,
OR4F1P, RP11-162I7.2, CTB-14A14.2, RP11-51I5.1, MTND1P4, MARK2P10, MTATP6P14, CTB-161J7.1, IGKV3-31, RPL32P14, RP1-253B10.2, AC079741.2, MTND4P21, RTL4, CT45A6, MTCO1P6, CTC-436K13.4, IGKV2-18, PRSS3P4, SELENOWP1, MTATP6P15, RP11-740C1.2, GTF2IP8, RP11-558F24.2, MTCO3P39,
RPSAP17, RP11-669B18.1, NEK4P1, GOLGA6D, RP11-101E19.8, AC108032.1, MTND4P1, OR51N1P, RP11-274E7.1, TRIM64C, TRAV1-2, RP11-21C4.5, CT45A9, RP13-539F13.2, RPL7P45, AC092066.6, PYDC1, RP11-659P15.2, CTD-2533K21.3, LALBA, RP1-164L12.1, RPL7P13, RP11-782E2.2, RP5-1189B24.1, IGHV3-32
